Organism: Homo sapiens
Source: miEAA, miRTarBase mature

microRNAs (36):
hsa-miR-1234-3p, hsa-miR-150-5p, hsa-miR-186-3p, hsa-miR-19a-5p, hsa-miR-19b-1-5p, hsa-miR-19b-2-5p, hsa-miR-203b-3p, hsa-miR-208a-5p, hsa-miR-208b-5p, hsa-miR-3149, hsa-miR-411-5p, hsa-miR-4300, hsa-miR-4510, hsa-miR-4534, hsa-miR-4653-3p, hsa-miR-4659a-5p, hsa-miR-4659b-5p, hsa-miR-4735-5p, hsa-miR-4775, hsa-miR-4776-3p, hsa-miR-5590-5p, hsa-miR-5591-5p, hsa-miR-590-3p, hsa-miR-6127, hsa-miR-6129,
hsa-miR-6130, hsa-miR-6133, hsa-miR-6514-5p, hsa-miR-6726-5p, hsa-miR-6778-3p, hsa-miR-6832-5p, hsa-miR-6873-5p, hsa-miR-7107-5p, hsa-miR-7158-3p, hsa-miR-8082, hsa-miR-920

microRNA set: TCN2
